DisGeNET Gene-Disease Associations
Organism: Homo sapiens
Source: Harmonizome
Gene-disease associations sourced from curated repositories, GWAS catalogues, animal models and the scientific literature

Arginine:Glycine Amidinotransferase Deficiency: GATM, SLC6A8
Asd I: CCN1, NTF3
Postoperative Deep Vein Thrombosis: F5
Hdl Deficiency: ABCA1, AMBP, LCAT
Recurrent Pyelonephritis: CXCL8, CXCR1, IRF7, PAX2, SHANK3
Congenital Color Blindness: G6PD
Cornea Verticillata: GLA
Diaphyseal Medullary Stenosis With Malignant Fibrous Histiocytoma: FOXP1, MTAP
Childhood Gemistocytic Astrocytoma: GFAP, RRAS, SYCP3
Tropical Pyomyositis: CRP
Deficiency Of Glucose-6-Phosphate Isomerase: G6PD, GPI
Slender Proximal Phalanx Of Finger: KIF22
  Reduced diameter of the proximal phalanx of finger. (Human Phenotype Ontology, HP_0012297)
Teeth, Endodontically-Treated: IL1RN, MSX2
Bilateral Periventricular Nodular Heterotopia: ARFGEF2, CD6, ERMARD, FLNA, NEDD4L, SOX3
Swelling Of Skeletal Muscle: GH1, IGF1
Obsolete Congenital Myopia: SLIT2
Barbiturate Withdrawal: KCNJ9
Stress-Induced Polymorphic Ventricular Tachycardia: CALM1, CASQ2, RYR2, TECRL
Chronic Maxillary Sinusitis: PDPN
  A maxillary sinusitis which lasts for 12 weeks or more. (Human Disease Ontology, DOID_10792)
Familial Polycythemia Vera: EPO
Fetal Acidosis: ADRB2, AVP, EPO, HAVCR2, LGALS9
Inappropriate Acth Secretion Syndrome: POMC, PPARG, USP8
Cognitive Impairment With Or Without Cerebellar Ataxia: SCN8A
Alpha-Methylacyl-Coa Racemase Deficiency: AMACR, AR, HSD17B4, KRT7
Superior Mesenteric Artery Syndrome: SMN1, SMN2
Recurrent Salivary Gland Cancer: SMUG1
Myeloid Leukemia Associated With Down Syndrome: CBFB, CIRSR, GATA1, KCNJ5, RUNX1T1
Livedo Reticularis: ADA2, CALR, F5, HLA-DPB1, JAK2, PLG
Environmental Sleep Disorder: RAI1
Extracavitary Primary Effusion Lymphoma: ABRAXAS1, TNFRSF8
